Organism: Homo sapiens
Source: Probes & Drugs

Targets (11):
- PRKCD (protein kinase C delta): biochemical pActivity 6.24
- PRKCA (protein kinase C alpha): biochemical pActivity 6.24
- PRKCB (protein kinase C beta): biochemical pActivity 6.24
- PRKCE (protein kinase C epsilon): biochemical pActivity 6.24
- CDC42 (cell division cycle 42): inhibitor; biochemical pActivity 5.66
- PRKCH (protein kinase C eta): biochemical pActivity 6.24
- MDN1 (midasin AAA ATPase 1): inhibitor; biochemical pActivity 5.72
- PRKCQ (protein kinase C theta): biochemical pActivity 6.24
- PRKCZ (protein kinase C zeta): biochemical pActivity 6.24
- RIOK2 (RIO kinase 2): inhibitor; biochemical pActivity 5.79
- PRKCG (protein kinase C gamma): biochemical pActivity 6.09

Compound: RO0317253-000
